regulation of presynapse assembly
Bos taurus, Gene Ontology annotations

Any process that modulates the frequency, rate or extent of presynapse assembly.

Identifier: GO:1905606
Synonyms: regulation of presynapse biogenesis; regulation of presynaptic terminal assembly
Parent terms: is a regulation of synapse assembly; is a regulation of presynapse organization
Regulates: regulates presynapse assembly
Aspect: biological process
Evidence codes: IBA biological aspect of ancestor; IEA electronic annotation

Genes annotated directly (4):
- GPC4 (glypican 4): involved in, IBA
- LRFN4 (leucine rich repeat and fibronectin type III domain containing 4): involved in, IBA; IEA
- LRFN5 (leucine rich repeat and fibronectin type III domain containing 5): involved in, IBA; IEA
- LRRC4B (leucine rich repeat containing 4B): involved in, IBA

Genes annotated directly: involved in, IEA (10):
- SLITRK3 (SLIT and NTRK like family member 3)
- IL1RAP (interleukin 1 receptor accessory protein)
- CBLN1 (cerebellin 1 precursor)
- SNCA (synuclein alpha)
- IL1RAPL2 (interleukin 1 receptor accessory protein like 2)
- SLITRK1 (SLIT and NTRK like family member 1)
- LRRTM3 (leucine rich repeat transmembrane neuronal 3)
- EIF4G1 (eukaryotic translation initiation factor 4 gamma 1)
- MDGA1 (MAM domain containing glycosylphosphatidylinositol anchor 1)
- NTNG2 (netrin G2)
